Organism: Xenopus tropicalis
Source: Gene Ontology annotations
Aspect: biological process
Evidence codes: IBA biological aspect of ancestor; IEA electronic annotation

Genes annotated directly (1):
- pikfyve (phosphoinositide kinase, FYVE finger containing): acts upstream of or within, IEA

Genes annotated directly: involved in, IBA (5):
- rab38 (RAB38, member RAS oncogene family)
- rab7a (RAB7A, member RAS oncogene family)
- chrna2 (cholinergic receptor, nicotinic alpha 2)
- rab32 (RAB32, member RAS oncogene family)
- rab34 (RAB34, member RAS oncogene family)

GO term: phagosome-lysosome fusion
The creation of a phagolysosome from a phagosome and a lysosome.
Identifier: GO:0090385
Parent terms: is a vesicle fusion; part of phagolysosome assembly
